# inner dynein arm assembly

Organism: Homo sapiens
Source: Gene Ontology annotations
Aspect: biological process
Evidence codes: IBA biological aspect of ancestor; IDA direct assay; IEA electronic annotation; IGI genetic interaction; IMP mutant phenotype; ISS sequence or structural similarity

The aggregation, arrangement and bonding together of a set of components to form an axonemal dynein inner arm, an inner arm structure present on the outer doublet microtubules of ciliary and flagellar axonemes.

Genes annotated directly (17):
- CCDC39 (coiled-coil domain 39 molecular ruler complex subunit): acts upstream of or within, IMP PMID:23255504 | involved in, IEA; IBA
- CCDC40 (coiled-coil domain 40 molecular ruler complex subunit): acts upstream of or within, IMP PMID:23255504
- CFAP100 (cilia and flagella associated protein 100): involved in, ISS
- CFAP73 (cilia and flagella associated protein 73): involved in, ISS
- DNAAF1 (dynein axonemal assembly factor 1): involved in, IMP PMID:19944400
- DNAAF11 (dynein axonemal assembly factor 11): involved in, IMP PMID:23122589
- DNAAF19 (dynein axonemal assembly factor 19): involved in, IGI with UniProtKB:Q6DGB6 PMID:22581229; IBA
- DNAAF4 (dynein axonemal assembly factor 4): involved in, IMP PMID:23872636; IBA; IEA
- DNAAF5 (dynein axonemal assembly factor 5): involved in, IMP PMID:25232951; IBA
- DNAAF6 (dynein axonemal assembly factor 6): involved in, IMP PMID:28176794
- DNAH1 (dynein axonemal heavy chain 1): acts upstream of or within, IDA PMID:24360805 | involved in, IEA
- DNAH2 (dynein axonemal heavy chain 2): involved in, IMP PMID:30811583; IEA
- DNAH3 (dynein axonemal heavy chain 3): involved in, IMP PMID:39503742; IBA; IEA
- DNAH7 (dynein axonemal heavy chain 7): acts upstream of or within, IMP PMID:11877439 | involved in, IBA; IEA
- DNAI3 (dynein axonemal intermediate chain 3): involved in, IBA
- DNHD1 (dynein heavy chain domain 1): involved in, IBA
- ZMYND10 (zinc finger MYND-type containing 10): involved in, IMP PMID:23891469; IMP PMID:23891471; ISS; IBA; 1 more

Identifier: GO:0036159
Synonyms: IDA assembly
Parent terms: is a axonemal dynein complex assembly
